GO term: adenohypophysis morphogenesis
Species: Danio rerio
Database: Gene Ontology annotations
Description: The process in which the anatomical structures of the adenohypophysis are generated and organized. The adenohypophysis is the anterior part of the pituitary. It secretes a variety of hormones and its function is regulated by the hypothalamus.
Identifier: GO:0048855
Synonyms: adenophysis morphogenesis; anterior pituitary gland morphogenesis; anterior pituitary morphogenesis
Parent terms: is a anatomical structure morphogenesis; part of adenohypophysis development; part of hypophysis morphogenesis
Aspect: biological process
Evidence codes: IMP mutant phenotype

Genes annotated directly (1):
- gli1 (GLI family zinc finger 1): acts upstream of or within, IMP PMID:19056374
